microRNA set: GO0043218 compact myelin
Species: Homo sapiens
Database: miEAA, miRWalk GO mature

microRNAs (3):
hsa-miR-122-5p hsa-miR-26b-5p hsa-miR-335-5p
